ZBTB4 (zinc finger and BTB domain containing 4)
Homo sapiens, ChEA3 tissue library, adipose

Content: genes co-expressed with the factor in samples of this tissue

Co-expressed genes (300):
IQSEC1 TMEM94 TPCN1 FLT4 SETD2 MECP2 CPAMD8 OBSCN TRAPPC12 CABLES1 CEP63 IZUMO1 COL28A1 SRRM2 VPS53 ZMIZ1 TIPE1 LRFN3 CLVS1 FBXL9P CLEC18A AGAP2 RTN1 LRRC37A11P CFAP91
RP11-175P19.2 KLHL30 TNS2 SYT17 HGSNAT NPHP3-ACAD11 KMT2D RNF103-CHMP3 MTCO3P12 NFIC ATG2A DCAF16 IRF2 MEFV FAM3A PAGR1 ATN1 NSD1 MFAP1 PPP1R13B MACC1 ADGRL1 TCF7L1 NLGN1 GSE1
ASPNAT CHD2 THRA TRARG1 RERE SMARCC2 PIK3C2B SULT1C4 TAF5L STXBP1 NEK4 WASF2 PCDH1 NEK5 PHF2 ZNF37BP AURKB SAP30BP MAP4 XRRA1 MYH14 GAB2 ZSWIM7 RBPMS NFIX
CTIF ABT1 SLC2A3P1 SETD1B ZNF592 MYO1C ZFAND4 PTPRF SP2 AKT2 TJP1 USP40 ACTRT3 SKI TPPP EHD2 TNS1 LIPE MEF2D SERHL2 PHLDB1 LRP5 ARHGEF3 POM121 FAM135A
MAPT FOXP4 KANK4 PRR12 SYVN1 CASKIN2 RBPMS2 ZHX2 ZNF397 LENG8 PPP1R12C RP11-252A24.2 SYNPO HIPK2 NUP214 CBFA2T3 POM121C CAPRIN2 HSPG2 ZFP36L1 ARHGAP42 NUMA1 CDH23 NEMF HNRNPUL1
RBM15B CREBBP KANK2 ZNF142 TMEM132C EP400 TRPV1 FRMD1 C3orf62 BAZ2A ZER1 GATAD2B PNPLA7 EPB41L1 MLLT6 SORBS3 TEX261 CDC42BPB PACS1 ANGPTL2 MAN1C1 TCF7L2 LMOD3 MTCL2 INF2
ABCA3 DDI2 GNG7 SRCAP DAB2IP COG3 FAM193A TBC1D17 FRMD4A MBD6 ZMIZ2 WNK1 NPIPB5 SETD1A PFAS SHANK3 SIK2 BIN1 IGHVII-30-43 MICAL3 RXRA MRTFB SCN4A TACC2 KANSL1
ZBTB7A KLF2 ZNF423 GRIA3 SNX33 PRELP SFSWAP GTF3C5 BCAM TMEM63A PALM SPEN SOX13 LIMS2 PNPLA2 BAK1 CDIPT ZNF835 CAMTA2 ECE1 PML KIF26A RNF169 NPIPA1 ROBO4
BICRA HSPA2 NOTCH1 MGLL ITPKB SULT1A4 SCARF1 NOVA2 DCAF5 POLDIP3 PPP1R3E ZBTB46 DAPK2 LTBP4 PLIN4 WASL HSPB6 GARRE1 NCOA6 NRBP2 TAF4 HECTD4 TESK1 ARHGAP17 SERPING1
ZNF366 TNXB RAPGEF1 ATXN2 GPATCH8 FYCO1 MLXIP RP11-206L10.2 CNTFR MZF1 CCDC97 CCDC88C NEIL1 NATD1 GDPD5 PRRC2B SMOX TRIM8 PODXL DOCK6 PLEKHG5 KIAA1671 PRPF8 BAHCC1 POLR2D
DYNC2I1 SOD3 FXR2 MAGI1 PRIMA1 MAP2K7 TOB2 ZNF219 NR1D1 PODN NFIA ADCYAP1R1 JMJD7-PLA2G4B PKD1P6 ITSN1 PER1 RASIP1 BORCS8 BCL9L INTU SIN3B KLHDC4 ARHGAP31 EP300 SSBP3
MLXIPL NSUN5P1 LARP1 PITPNM2 NOTCH4 JAG2 MED15 PLEKHA7 RBMS2 ZNF362 ITGB4 DENND4B BRD4 ESYT1 STAT6 KMT2B UBAP1L KMT2E RAB2B PACS2 GPR4 GPRC5B MAML3 PDE4A PDZD2
